NR2F1 (nuclear receptor subfamily 2 group F member 1)
Homo sapiens, ChEA3 tissue library, prostate

Content: genes co-expressed with the factor in samples of this tissue

Co-expressed genes (300):
KANK2, MFAP4, LIMS2, TCF21, ACTA2, SLC24A3, MOXD1, CLIP3, SSPN, NFATC4, MATN2, ADGRA2, ISLR, FBLN5, IGFBP4, SERPING1, PMP22, NXPH3, NR2F2, ISL1, MYL9, ANGPTL2, FBLN1, MRGPRF, FCGRT,
DTX3, CBX7, ZCCHC24, PGM5, ENG, C1S, TIMP2, ZBTB4, IGFBP5, C1R, PRELP, SEMA4C, PDGFRB, MGP, CNN1, ATF6B, AOC3, SFRP2, EPHB6, ACTG2, MASP1, ADCY5, DCN, DENND2B, TNS2,
SOD3, SPEG, COL4A2, RBPMS, TAGLN, ADAM33, BMP4, OGN, VAMP2, BGN, TPM2, JAM2, MMP2, AQP1, TGFB1I1, CD74, A2M, PCDH10, WFDC1, GSN, IRAG1, FAIM2, NYNRIN, RAI2, RASL12,
NEXN, PDLIM7, UBA7, HLA-DPB1, PODN, PAMR1, SGCA, CAPN5, IFITM2, ASB2, PCP4, NUCB1, SPARCL1, KCNMB1, PLIN4, HLA-DPA1, FXYD1, JPH2, ILK, ZNF423, ALDH1A2, MEIS1, SHFL, TPSAB1, RNASET2,
AEBP1, PRRT2, CCDC80, BOC, COL15A1, COL14A1, PNMA8B, MXRA7, TNFSF12, TMEM94, NLGN3, ZSWIM8, EFEMP2, BTN3A1, DDAH2, VIPR2, CST3, ELN, CCL14, TIMP3, CALCOCO1, GABBR1, ITGA11, PILRB, MCAM,
GTF2IRD2B, DCAF5, PYGM, EDNRA, TIMP1, FLNA, SYNGR1, ADD1, PBX2, RAMP2, ITGA7, ADCY4, HGSNAT, PLVAP, PHF1, GSTM2, FZD7, SMTN, EYA4, RASD2, DMPK, SMOC1, PCDHGC3, ESR1, ARHGAP1,
CCL11, OBSL1, SMO, VWF, CPZ, MAOB, DACT1, GLT8D2, OSBPL7, HDAC7, SLIT3, CRTAP, HLA-DRA, SYNPO, LOXL1, FOXF1, LRRC32, DAAM2, PCDH18, LAMB2, OSR2, C1QTNF1, GAS6, STAT2, PLXNB1,
BBS1, SCARA3, MMRN2, AP1G2, SGSM2, PLXNA3, LMOD1, KCNJ8, LUM, KANK1, LTBP1, EMILIN1, TSPAN18, MYLK, P2RX1, NXF1, APOD, ROR2, INPPL1, DLGAP4, STAT6, HDAC5, CCDC92, MRPS18CP6, SLC8A1,
COL6A1, ITPKB, IGFBP7, NREP, LAMA4, TEAD3, LZTS2, CSRP1, TTLL3, FRZB, TMUB2, FHIP2B, APCDD1, SSC5D, TNS1, FIBIN, NPR2, LHFPL6, LCAT, FAM193B, CTDSP1, IRF9, NME4, GPC4, MYO15B,
PRKD2, GGT5, CAMK2G, DOCK6, ADIRF, RERGL, IFITM3, MYOCD, LTBP4, OSR1, FILIP1L, ITIH5, YPEL3, CDH11, TMEM63A, DIO2, CDC42EP3, HLA-DOA, HSPB8, TRANK1, SORBS3, ARHGEF17, PLXND1, ARHGEF15, FAM107A,
COL6A2, PIP5K1C, HSPB6, PLXDC1, MEIS2, ANO1, VSTM4, SMIM10, DIPK2B, PTN, SULF1, ADA2, EBF4, DES, SLC12A4, ACKR1, FGFR1, SLC12A9, SLIT2, MAP6, SMOC2, PARVA, ROBO4, ITGA9, SFRP4,
GPRASP1, NAGK, TRIM56, NES, EYA2, ZNF496, TRAC, MYH11, IDS, FBXL7, PRICKLE1, NLGN2, ITGAL, TMEM98, IL3RA, ADHFE1, APOBEC3G, BTN3A3, JPH4, ZSCAN18, SOX10, RRAS, CSF1R, COL4A1, PREX1
